Set: transducers
Species: Homo sapiens
Database: Harmonizome dataset GeneRIF Biological Term Annotations
Set type: biological term
Association: gene-biological term associations from literature-supported statements describing functions of genes
Measurement: association by literature curation

Genes (31):
ANP32A, CCND1, CREB1, CXCL8, EGFR, ERBB2, GH1, HIF1A, IFT54, IRAK4, LGMN, MEIS1, MYD88, NOS3, NOSTRIN, PECAM1, PTPN2, PTPN22, RAC1, RET, RHOA, SET, SFTPB, SH2B1, SIRT1,
SMAD2, STAT1, STAT2, STAT3, TRAF3, TRAF6
